Organism: Homo sapiens
Source: Harmonizome dataset GeneRIF Biological Term Annotations
Set type: biological term
Association: gene-biological term associations from literature-supported statements describing functions of genes
Measurement: association by literature curation

Genes (21):
CUBN, TNF, IL1B, APOA5, IL6, CCND1, VEGFA, INS, APP, PPARG, AMN, LEP, IGF1, ALB, VKORC1, FGF21, NUCB2, CD36, AGTR1, SERPINE1, LRP2

Set: nutrition
